Transcription factor: ZNF197 (zinc finger protein 197)
Species: Homo sapiens
Database: ChEA3 tissue library, colon
Content: genes co-expressed with the factor in samples of this tissue

Co-expressed genes (300):
DPY19L4 TNKS ERCC6L2 MKLN1 ZSCAN20 CCP110 RO60 NHLRC2 RNGTT ZZZ3 NEK4 TRIM23 TRIM33 DNAJB14 WRN CEP350 SLF2 MED13L DDHD2 ZNF252P CEP290 MGA TAOK1 ARID2 POLK
UBR5 RAB11FIP2 PBRM1 PCM1 MYO9A ZNF544 ZMYM4 KIAA1143 LCORL ZNF778 PHF3 TPR STRN3 CSPP1 ZFYVE9 UBR1 G2E3 TOR1AIP2 ERCC6 BRAF UBE2W ALMS1 RAD50 CEP97 RBM41
MDN1 GAN ZNF451 TASOR2 CCDC171 GDPD1 USP34 KDM5A IFT81 MTR VWA8 RAB3GAP2 ZCCHC4 BIRC6 ARHGEF12 WDFY3 MED13 CLASP2 BDP1 PARN TTC21B ZMYM1 ZYG11B SBF2 ZBED6
LRBA GULP1 RIF1 WDR7 ZBTB41 UBE3A BMPR1A EVI5 NKAPD1 AFG2A ANKRD17 USP37 GARNL3 TUT4 ATRX CENPC DHX57 DCAF17 AHCTF1 LRRC58 RUFY2 KPNA6 ICE2 ZNF644 EHBP1
ZNF510 BPTF BRWD1 ZNF292 ASCC3 RAB3IP ACVR2B NAA25 RPRD1A HERC2 MTMR9 CLOCK SPICE1 ZNF460 GID4 RANBP2 FBXL4 RPS6KB1 POFUT3 HECTD1 MISO1 BBX SCAPER ZNF770 AQR
B3GALNT2 ENAH KIF27 VPS13A NBAS FRAS1 INVS UBA6 ZNF852 APBB2 CC2D2A ZBTB37 ZNF584 ARK2N SMARCAD1 CDC42BPA QSER1 WAPL EIF2AK4 COPS2 STK3 CEP295 NFXL1 EDRF1 KMT2A
STX17 ZNF594 HIF1AN SLC60A2 RNF169 PSD3 KIAA1958 LRP2BP DYNC1H1 SBNO1 PHIP MYCBP2 ZNF462 SMAD5 SMC6 ZC3H14 CPLANE1 IMPACT UBN2 FAM204A SIM2 TULP4 HELZ CDC73 CWF19L2
ICE1 PPP1R9A ATR BLOC1S5 BTRC BTAF1 PDS5A VIRMA ZCCHC7 RBAK WDR89 ROCK1 ASH1L ZNF780B GTPBP10 ZNF227 HEATR6 WDR11 NAA35 RFC1 CNOT7 RABEP1 MSH3 DCUN1D2 GPR161
LRP6 CRYBG3 PRP4K CFAP97 NFAT5 BAZ2B FANCM TDRD3 PFN1P2 MAP3K4 FER RPSAP36 HBS1L ATAD1 ZNF623 MCPH1 RBSN RNF217 ZNF484 PTPN11 ARHGAP5 SENP6 TTF2 PTCD2 DDX10
RSF1 KICS2 ITSN1 ZNF121 MPHOSPH9 AP3B1 TRIM37 PARG SETX THUMPD1 PTPRG HERC1 AIRIM RPGRIP1L SACS AHI1 CUL5 ARMC8 EXOC6B CEP192 NF1 TMEM161B ARL5A SMG1 NEMF
ZNF616 KLHL23 TOGARAM1 ZBTB35 MTF2 RBM26 MOB1B DICER1 BLTP1 ZNF286A AGO1 TRMT44 ZNF148 EXOC5 ZC3H6 PRR14L ZNF277 HAUS6 UTP25 ZNF627 USP25 MIGA1 DZIP3 ZNF680 IREB2
TTBK2 RC3H2 CEP120 DYM ZNF17 REV1 SMAD4 TMED8 ALKBH8 KLHL8 CEP152 THUMPD3 FBXL2 RAD54L2 SHQ1 ZRANB3 USP33 CSNK1G1 SLMAP ABI2 DYNC1I1 ZFAND1 DHX40 CEP57L1 ZGRF1
